Organism: Mus musculus
Source: miEAA, miRTarBase mature

microRNAs (1):
mmu-miR-34b-5p

microRNA set: Hpcal1
